# congenital myopathy 25

Organism: Mus musculus
Source: Alliance of Genome Resources disease annotations
Evidence codes: IEA electronic annotation

A congenital myopathy characterized by prominent facial, ocular, and bulbar features that has material basis in homozygous mutation in the JPH1 gene on chromosome 8q21.

Associated genes (1):
- Jph1 (junctophilin 1): implicated via orthology, IEA based on JPH1 (Hsa)

Identifier: DOID:0061256
Synonyms: CMYO25
Parent terms: is a autosomal recessive disease; is a congenital myopathy
